GTEx eQTL 2025
Organism: Homo sapiens
Source: Harmonizome
Significance values for all gene-SNP pairs testing likelihood that SNP affects gene expression

chr2_233799983_G_A_b38: MROH2A
  SNP on Chromosome 2 (Genotype Tissue Expression, rs13018934)
chr1_160347231_C_T_b38: NCSTN, COPA
  SNP on Chromosome 1 (Genotype Tissue Expression, rs6668576)
chr22_38677806_T_C_b38: CBY1
  SNP on Chromosome 22 (Genotype Tissue Expression, rs6001190)
chr12_6513180_T_C_b38: NCAPD2
  SNP on Chromosome 12 (Genotype Tissue Expression, rs2079868)
chr2_201603413_T_A_b38: CATSPERT
  SNP on Chromosome 2 (Genotype Tissue Expression, rs10205247)
chr1_85316037_C_T_b38: DDAH1
  SNP on Chromosome 1 (Genotype Tissue Expression, rs233108)
chr16_1839644_C_T_b38: FAHD1
  SNP on Chromosome 16 (Genotype Tissue Expression, rs3813760)
chr19_46735692_C_T_b38: STRN4
  SNP on Chromosome 19 (Genotype Tissue Expression, rs62134791)
chr7_2226749_A_G_b38: MRM2
  SNP on Chromosome 7 (Genotype Tissue Expression, rs4719462)
chr2_109225365_C_T_b38: SH3RF3
  SNP on Chromosome 2 (Genotype Tissue Expression, rs736505)
chr2_97590790_G_A_b38: ANKRD36B
  SNP on Chromosome 2 (Genotype Tissue Expression, rs9653462)
chr1_161055032_A_C_b38: USF1
  SNP on Chromosome 1 (Genotype Tissue Expression, rs12748157)
chr22_30472115_T_C_b38: SEC14L3
  SNP on Chromosome 22 (Genotype Tissue Expression, rs2066926)
chrX_109959801_C_T_b38: TMEM164
  SNP on Chromosome X (Genotype Tissue Expression, rs2249047)
chrX_48186992_T_A_b38: SSX5
  SNP on Chromosome X (Genotype Tissue Expression, rs12842603)
chr8_144399893_C_T_b38: CPSF1
  SNP on Chromosome 8 (Genotype Tissue Expression, rs2291135)
chr14_67326067_C_T_b38: ATP6V1D
  SNP on Chromosome 14 (Genotype Tissue Expression, rs12586609)
chr16_20743860_G_C_b38: ACSM3
  SNP on Chromosome 16 (Genotype Tissue Expression, rs8044710)
chr22_48693104_C_T_b38: TAFA5
  SNP on Chromosome 22 (Genotype Tissue Expression, rs4925440)
chr7_99882570_T_C_b38: OR2AE1, TRIM4
  SNP on Chromosome 7 (Genotype Tissue Expression, rs2572018)
chr6_18230127_C_T_b38: DEK
  SNP on Chromosome 6 (Genotype Tissue Expression, rs214498)
chr11_3865946_C_G_b38: STIM1
  SNP on Chromosome 11 (Genotype Tissue Expression, rs11030122)
chr6_168078482_T_C_b38: FRMD1
  SNP on Chromosome 6 (Genotype Tissue Expression, rs4708635)
chr6_42969388_C_T_b38: PEX6
  SNP on Chromosome 6 (Genotype Tissue Expression, rs3805952)
chr19_2353370_G_A_b38: SPPL2B
  SNP on Chromosome 19 (Genotype Tissue Expression, rs10420958)
chr3_121785986_C_G_b38: DMAP1
  SNP on Chromosome 3 (Genotype Tissue Expression, rs7612211)
chr4_157999838_C_G_b38: GASK1B
  SNP on Chromosome 4 (Genotype Tissue Expression, rs11731973)
chr17_45794616_C_T_b38: MAPT
  SNP on Chromosome 17 (Genotype Tissue Expression, rs56319902)
chr11_833728_A_G_b38: CD151
  SNP on Chromosome 11 (Genotype Tissue Expression, rs7947543)
chr2_113462478_T_C_b38: ZNG1B
  SNP on Chromosome 2 (Genotype Tissue Expression, rs1210133)
